histone dopaminyltransferase activity
Canis lupus familiaris, Gene Ontology annotations

Catalysis of the reaction: dopamine + L-glutaminyl-[histone] = 5-dopaminyl-L-glutamyl-[histone] + NH4+.

Identifier: GO:0120297
Parent terms: is a peptide dopaminyltransferase activity; is a histone modifying activity
Aspect: molecular function
Evidence codes: IEA electronic annotation

Genes annotated directly (1):
- TGM2 (transglutaminase 2): enables, IEA
